Organism: Drosophila melanogaster
Source: Gene Ontology annotations
Aspect: biological process
Evidence codes: ISS sequence or structural similarity

Genes annotated directly (2):
- GCS1 (Glucosidase 1): involved in, ISS
- alpha-Man-Ib (alpha-Mannosidase class I b): involved in, ISS

GO term: endoplasmic reticulum N-glycan trimming
The trimming, in the ER, of the protein newly attached N-glycan by glucosidases and mannosidases to produce high mannose-type N-glycans.
Identifier: GO:0140277
Synonyms: ER N-glycan trimming
Parent terms: is a N-glycan processing
